# regulation of histone h3-k9 acetylation

Organism: Homo sapiens
Source: Harmonizome dataset GO Biological Process Annotations
Set type: biological process
Association: gene-biological process associations from curated gene annotations
Measurement: association by literature curation

Any process that modulates the frequency, rate or extent of histone H3-K9 acetylation. (Gene Ontology, GO_2000615)

Genes (7):
HDAC5, BRCA1, CHEK1, RAPGEF3, NAP1L2, CAMK1, KMT2A

Link: http://amigo.geneontology.org/amigo/term/GO:2000615
